Organism: Homo sapiens
Source: DIANA-TarBase v9

Targets supported by PAR-CLIP (104):
PCBP2, ANP32E, MDM2, ZNF804A, ZMYM3, NAP1L2, PPP1CB, KCTD10, MPV17, ITGAV, TNPO2, SPRED1, RAB10, BCOR, FASTKD1, COMMD1, EPC2, SSR3, NFIB, NOL4L, SQOR, JMJD1C, SEPHS1, ZBTB7A, MRPS31,
GLCCI1, PDE7A, SENP2, DCLRE1A, TENT2, ADD1, XPO5, EIF2AK3, DIP2A, SH3GL2, WDR82, CDKN1A, SYNCRIP, KARS1, CBX6, XRCC4, ZNF507, LEPROTL1, LCOR, UBE2E1, RREB1, SNAPC5, MDM4, ITM2B, ZC3H7A,
RFC1, ERC1, TARDBP, ZBED5, INIP, UBQLN1, USP53, CELF1, ATG12, ATXN1, FBN1, INO80D, CBX5, FMR1, TNRC6B, PPP2R2A, ZNF92, NUP42, CREBL2, PSMA4, ZNF217, FOSL2, PALM2AKAP2, KPNA4, CEP295,
KCNQ5, PTCH1, ACSL4, CHD1, AGPS, ZNF626, POLR2B, RPL4, LOC128125822, KDELR2, TET3, MR1, ZNF644, PSMC2, PIK3R3, C5orf15, SESN1, CD46, WDR26, ALG11, FRRS1, NREP, MLLT3, EEA1, PITPNB,
CCNE2, IPO7, NF1, ZNF37A

microRNA: hsa-miR-3689b-5p
